Gene list: Glutamate decarboxylase complex
Species: Homo sapiens
Database: Enrichr library Jensen COMPARTMENTS
Set type: proteins located in a subcellular compartment
Resource: http://compartments.jensenlab.org/

Genes (82):
ABAT AGBL1 ALDH5A1 APBB1 ARX BPHL CA4 CALB1 CALB2 CASTOR3P CCK CDAN1 CGA CHAT CHL1 COL19A1 DCX DLX1 DLX5 DMBT1 DPYSL3 FH FNDC5 FOS GAD1
GAD2 GCG GPHN GRAP2 GRIA1 GRIA2 GRP GTPBP1 HCRT HES1 HTR7 INS LAD1 MARCHF7 MIR155HG NCAM1 NCAN NLGN2 NPY NRGN OPN3 ORC3 OXT PDYN PENK
PTPRN PVALB RBFOX3 REG3A RORA RPSA SLC17A6 SLC17A7 SLC17A8 SLC25A16 SLC30A10 SLC30A3 SLC30A8 SLC32A1 SLC6A1 SLC6A11 SLC6A12 SLC6A13 SLC6A5 SRM SRPX2 SST STYX SYN1 SYNPR
SYP TAC1 TGM6 TH TSHZ1 TSPAN7 VPS13A
